Organism: Homo sapiens
Source: miEAA, miRWalk GO mature

microRNAs (25):
hsa-miR-33a-5p, hsa-miR-652-3p, hsa-miR-148b-3p, hsa-let-7g-5p, hsa-miR-193b-3p, hsa-miR-148a-3p, hsa-miR-181d-5p, hsa-miR-26b-5p, hsa-miR-141-3p, hsa-miR-877-3p, hsa-miR-18a-3p, hsa-miR-24-3p, hsa-miR-196a-5p, hsa-miR-29b-3p, hsa-let-7b-5p, hsa-let-7e-5p, hsa-miR-181a-5p, hsa-miR-98-5p, hsa-miR-125b-5p, hsa-miR-374a-5p, hsa-miR-92a-3p, hsa-miR-100-5p, hsa-miR-22-3p, hsa-miR-29a-3p, hsa-miR-328-3p

microRNA set: GO0050786 rage receptor binding
